Set: u2os
Species: Homo sapiens
Database: Harmonizome dataset GeneRIF Biological Term Annotations
Set type: biological term
Association: gene-biological term associations from literature-supported statements describing functions of genes
Measurement: association by literature curation

Genes (53):
ABL1 AKT1 ALPL ARRB1 ATRX BAD BID CDKN2A CHEK1 COIL CTNNB1 DHFR DKC1 E2F1 E2F4 E2F6 EGFR ESR1 ESR2 H2AX H2AZ1 HIC1 HOXA9 IL6 IRS4
LRP8 MDM2 MECOM MMP2 MMP9 NFKB1 NTF3 NTRK3 PHEX PLK1 POLA1 RACGAP1 RARA RELA ROR2 RUNX2 SATB1 SHOX SMURF2 TIMELESS TNFSF10 TP53 TRIM22 VLDLR WNT10B
WNT3A WNT5A XRCC5
